Organism: Homo sapiens
Source: CellMarker 2.0
Tissue: Testis
Condition: normal

Marker genes (6):
- ATCA2: experiment (PMID 32622411)
- PTCH1 (patched 1): experiment (PMID 34471128)
- MYH11 (myosin heavy chain 11): experiment (PMID 34471128)
- MYL9 (myosin light chain 9): experiment (PMID 34471128)
- ACTA2 (actin alpha 2, smooth muscle): experiment (PMID 34471128)
- DES (desmin): experiment (PMID 34471128)

Cell type: Myoid cell, Testis
Papers: Coronavirus disease-20 and fertility: viral host entry protein expression in male and female reproductive tissues. Fertility and sterility 2020 (PMID 32622411) | Aging, inflammation and DNA damage in the somatic testicular niche with idiopathic germ cell aplasia. Nature communications 2021 (PMID 34471128)
